Organism: Homo sapiens
Source: ChEA3 tissue library, adipose
Content: genes co-expressed with the factor in samples of this tissue

Co-expressed genes (300):
RPL39L, MTFMT, RP11-570L14.1, P2RX5-TAX1BP3, L2HGDH, IL40, LRRC57, ADAM29, SLC28A2, SPMIP5, RP11-339B9.1, ZNF716, ZKSCAN3, PRR27, AL049794.1, OR7D2, DAND5, IDO2, RP11-809N15.3, MOBP, ACBD7, RP11-566K19.12, NR1I3, ZSCAN22, RP5-1000K24.2,
ADAM3A, ADGRV1, GSG1, RPS6P20, ZNF774, NPB, IMPG2, MGC2752, DCDC1, PCDH11X, C4orf36, DGKB, KRTAP9-6, PTGES3L, OR7E94P, PACRGL, TMEM45A, PNPLA1, TMPRSS11BNL, AC074019.2, SLC19A4P, RP11-624J6.2, PCDH11Y, INGX, ZNF724,
OR4A14P, TERB1, ZNF556, AL354828.1, XKR9, HRG, RP11-153M7.3, STMND1, ABCC13, TBC1D8B, TMEM52B, MAB21L3, CYSLTR1, FTO, BLOC1S6, MCF2L2, SULT1B1, MYT1L, ASTN2, UTS2B, CFAP54, ATP9B, KPNA5, HAMP, RP11-153I24.5,
HTR1D, HERC2P5, SPIRE2, E2F3P2, XPNPEP3, HERC2P8, MORC4, MTND5P35, LRTOMT, TMEM212, AL354828.2, SPRYD4, RASEF, CTB-134H23.3, AGBL1, MTCYBP13, ORC4, BCL2L14, AC111200.2, ADGRG4, HNRNPA1P40, GYG2P1, RNFT2, MS4A18, NOS2P3,
CFAP97D1, RP11-1217F2.9, DSG3, AC110926.4, CA5A, OLA1P3, ZNF620, OPHN1, ANKRD30B, ANKRD62, BNIP3P37, SLC9A4, MTCYBP20, GPX5, SPC25, MTCO1P1, TCF23, MAP3K15, TMEM182, FSIP2, AGBL4, AC012513.4, RHBG, UGT3A1, MIPOL1,
SLCO1A2, MTND5P32, CTD-2521M24.4, MAST1, GNG4, RP4-701O16.5, NADSYN1, KCNJ6, SULT2A1, RP11-526A4.1, RP11-231P20.2, CTD-2542C24.2, AP1S3, MTND5P9, ELMOD1, RNF222, MAS1, HNRNPA3P13, ADAMTSL3, IRGQ, RP11-169L17.3, ATP1B4, SLC27A5, MTND4P30, BCL2L15,
MTCYBP24, MTRNR2L11, TSPAN10, MTCYBP28, PEX26, MTND1P9, PTCHD1, CCDC150, ZDHHC24, EYA3, SFTPB, STRC, GPR82, IGHVII-30-43, LRRK1, CRX, RP11-209M4.1, PTK6, MTND5P27, LINC02898, AP006285.1, AP006285.2, CHST9, GRAMD4P7, NEDD4,
PGM5P2, CHRNB4, ZNF554, FRK, ZNF665, KLF2P4, PARP15, SLC13A5, SLC6A20, AC016712.1, FAR2P1, C1orf167, ACOXL, PSPN, SV2C, HHLA2, KIAA1328, GSTT4, ZNF713, RP11-208P4.1, RPL21P135, RP1-274L7.4, HYDIN, PRR19, FAM221B,
PCDHA9, RP11-455G16.1, AC009967.3, MTCYBP3, NCMAP, AL023806.1, C2orf81, CEACAM22P, OPRPN, SH2D3A, FAM227A, ZFP42, RP11-58E21.1, CFAP92, MTND5P21, WFDC8, CA6, SLC35E3, CYP2B6, HHLA1, AL356289.1, LRRC36, IYD, MTRNR2L1, HELB,
FUT9, KCTD19, AK6P2, MTND6P9, RIMS2, POU2AF1, GNRHR2, LRRC37A5P, ZC3H11D, ZNF660, VSIG1, RPAP2, ADGRF1, PAEP, EFCAB12, COL9A1, SLC26A8, ELOCP33, ABHD12B, TBC1D32, XXBAC-BCX105G6.12, MTRNR2L10, ZNF669, MORN3, FRG2DP,
HTN3, KIF6, NAP1L6P, CFAP74, AGMAT, DOC2A, RP11-331G2.6, FUT8, AF111168.1, NOS1, PRR23B, OR6B2, TPM3P2, LRRD1, FBXL18, HNRNPA1P6, MTND5P23, FAM228B, RP11-505K1.1, CYP3A43, ANKRD36BP2, MTCYBP16, LDHBP1, TMEM116, MTND1P10,
CDC20B, CNKSR3, CIBAR1P2, MTND5P13, CLNK, C17orf75, IRGM, SFT2D2, MUC7, CNBD2, SGSM1, SKINT1L, CDHR4, OPA3, RP11-461G12.2, ACP6, ARHGAP42P4, C2CD3, RPL29P25, OR2T34, ASMT, MTRNR2L6, LPAL2, SCGB3A2, ACKR2

Transcription factor: ZIM3 (zinc finger imprinted 3)
